Transcription factor: SON (SON DNA and RNA binding protein)
Species: Homo sapiens
Database: ChEA3 tissue library, pancreas
Content: genes co-expressed with the factor in samples of this tissue

Co-expressed genes (300):
SPEN, RPRD2, AFF4, PI4KA, HECTD4, PRRC2C, POGZ, PDPK1, KLF7, PCF11, CH17-472G23.4, MCM3AP, DST, CDC42BPA, CHD3, ANKHD1, NEK9, GOLGA4, SMG7, ANKRD17, PHIP, MT-ND4L, DMTF1, FNBP4, NR2C2,
ZZEF1, TRIP11, COG1, BRD10, ZNF827, NIPBL, BPTF, ARHGEF7, RALGAPB, ZKSCAN1, NF1, ATP6V0A1, SRRM2, RBM25, RBBP6, CBFA2T2, SPECC1L, RNF213, SETD5, YLPM1, MYCBP2, MADD, NAV1, KAT6B, UNC13A,
ARMCX4, UBXN4, NCOA6, MT-ND6, SRSF11, TTC3, ANKHD1-EIF4EBP3, ASH1L, VPS13B, GOLGB1, CREB3L2, RBM26, UTP14C, CEP104, PLXNA2, CHD6, SETD2, GIGYF2, STX16, SYN1, AFF1, ADAR, YTHDC1, MON2, REV1,
MT-ND5, VPS39, MT-CYB, NSD3, PCNT, AKAP11, SYNJ1, OGA, OTUD4, PDZD2, KMT2A, MT-ATP8, ATP9A, NMNAT2, BBX, SCAPER, WAC, SYNGAP1, BAZ2B, BOD1L1, GPATCH8, MIA3, CLIP1, HTT, EZH1,
NCOA1, NXF1, IDS, NFASC, BRD2, MAP1B, TSC1, ATRX, ZNF862, SPG11, RBM6, MPHOSPH8, PDE4DIP, PDXDC1, SMC5, SOS1, SIK3, CLOCK, PDE8A, MAP2, PPIP5K1, TACC1, PURA, PRR14L, AP1G1,
LUC7L3, MTATP6P1, STXBP1, JMJD1C, PRPF8, EP300, GOLGA1, USP34, ZC3H11A, ATG2B, MAN2A2, AKAP9, FAM193A, LONRF2, BLTP1, FOXO1, CAMTA2, ITSN2, MECP2, CACNA2D2, DCAF5, APC, SHTN1, GGA2, SNED1,
NKTR, ANKFY1, ERCC5, ACACB, SIDT1, SUPT6H, MT-ATP6, ZMAT1, NPIPB5, AP3B2, MYO5C, PCDHGB3, CHD4, PNISR, CACNA1D, SIK2, KMT2C, ST8SIA3, SEC24B, GABBR1, PLCB4, TRIM33, KANSL1, GPR75, HERC2,
ABLIM1, ACIN1, UBR4, MYO6, CCDC186, PRP4K, TNKS, PRPF38B, PAXBP1, REV3L, BMPR2, SMG6, RBM5, PDS5B, PCM1, GOLGA6L5P, NSRP1, RP11-419C5.2, AHI1, SMARCA2, SCMH1, PPIG, EIF3A, SPRED3, CACNA1C,
MT-ND3, MCF2L, PRDM2, NPIPA1, SLTM, UBR3, VPS13D, ANKH, EEA1, NBPF12, PCNX1, KLHL3, ZNF37A, DIP2A, ZNF275, DNHD1, DYNC1LI2, CHD2, BCL9, ZSCAN30, LATS1, CELF6, N4BP1, PLEKHA6, DDI2,
UBN1, ZBTB4, ERC1, KMT2E, CDK5R2, PTPN3, ZNF618, SYNJ2, NUP214, CUL9, MSL1, KIF5A, MFSD6, ACE, CCDC191, SEC24D, PNN, ARHGAP35, ZNF292, NEBL, NRCAM, RAD50, RAPH1, CFAP44, BDP1,
FBXO41, GNAO1, TAB3, RP11-266L9.3, BSN, WDR19, AP3D1, PCLO, ZNF318, PHF12, GABRB3, TMF1, MTMR3, PHF2, ANKRD11, SETBP1, LRRFIP1, DDX17, AAK1, ELAPOR1, ZC3H13, GCC2, ZRANB2, ZNF609, ZMIZ1,
SLC25A27, HUWE1, PUM1, NPIPB3, SEPTIN3, SLC5A1, CCAR1, ZDHHC14, FBH1, CHKB, CEACAM19, CEP350, ELL2, AC004824.1, AC004824.2, ADGRG1, GRIPAP1, RSF1, GATAD2B, ARFGEF3, PARP9, RP11-384K6.6, MYO5A, PCDHGA2, PARP6
